microRNA set: positive regulation of protein localization to Cajal body (GO:1904871)
Species: Homo sapiens
Database: miEAA, GO Annotations indirect mature

microRNAs (146):
- hsa-let-7a-5p
- hsa-miR-100-5p
- hsa-miR-103a-3p
- hsa-miR-1227-3p
- hsa-miR-1231
- hsa-miR-124-3p
- hsa-miR-125b-5p
- hsa-miR-1260b
- hsa-miR-1262
- hsa-miR-1277-5p
- hsa-miR-1299
- hsa-miR-1301-3p
- hsa-miR-130a-3p
- hsa-miR-130b-3p
- hsa-miR-139-5p
- hsa-miR-144-3p
- hsa-miR-148a-3p
- hsa-miR-148b-3p
- hsa-miR-149-5p
- hsa-miR-151a-5p
- hsa-miR-151b
- hsa-miR-152-3p
- hsa-miR-155-5p
- hsa-miR-15b-5p
- hsa-miR-16-2-3p
- hsa-miR-16-5p
- hsa-miR-17-5p
- hsa-miR-181b-5p
- hsa-miR-183-5p
- hsa-miR-186-5p
- hsa-miR-18a-5p
- hsa-miR-190a-3p
- hsa-miR-1914-5p
- hsa-miR-193b-3p
- hsa-miR-195-3p
- hsa-miR-196b-5p
- hsa-miR-208a-5p
- hsa-miR-208b-5p
- hsa-miR-216b-5p
- hsa-miR-221-3p
- hsa-miR-23a-3p
- hsa-miR-23b-3p
- hsa-miR-26a-5p
- hsa-miR-26b-5p
- hsa-miR-27b-5p
- hsa-miR-29a-3p
- hsa-miR-301a-3p
- hsa-miR-301b-3p
- hsa-miR-30e-5p
- hsa-miR-3125
- hsa-miR-3127-3p
- hsa-miR-3148
- hsa-miR-3150b-3p
- hsa-miR-32-5p
- hsa-miR-320a-3p
- hsa-miR-320b
- hsa-miR-323a-3p
- hsa-miR-324-3p
- hsa-miR-329-3p
- hsa-miR-330-5p
- hsa-miR-331-3p
- hsa-miR-342-3p
- hsa-miR-34a-5p
- hsa-miR-34c-3p
- hsa-miR-362-3p
- hsa-miR-3646
- hsa-miR-3658
- hsa-miR-3663-3p
- hsa-miR-3666
- hsa-miR-3671
- hsa-miR-378a-3p
- hsa-miR-3916
- hsa-miR-3925-3p
- hsa-miR-3941
- hsa-miR-3942-3p
- hsa-miR-409-5p
- hsa-miR-4252
- hsa-miR-4275
- hsa-miR-4276
- hsa-miR-4295
- hsa-miR-4481
- hsa-miR-454-3p
- hsa-miR-455-3p
- hsa-miR-4640-5p
- hsa-miR-4693-3p
- hsa-miR-4701-3p
- hsa-miR-4712-3p
- hsa-miR-4712-5p
- hsa-miR-4726-5p
- hsa-miR-4728-3p
- hsa-miR-4745-5p
- hsa-miR-4784
- hsa-miR-4789-3p
- hsa-miR-4789-5p
- hsa-miR-4793-3p
- hsa-miR-4795-3p
- hsa-miR-5011-5p
- hsa-miR-505-3p
- hsa-miR-508-5p
- hsa-miR-5100
- hsa-miR-5195-5p
- hsa-miR-5197-3p
- hsa-miR-539-5p
- hsa-miR-548c-3p
- hsa-miR-556-5p
- hsa-miR-5680
- hsa-miR-5700
- hsa-miR-598-3p
- hsa-miR-603
- hsa-miR-607
- hsa-miR-6124
- hsa-miR-6128
- hsa-miR-615-3p
- hsa-miR-625-3p
- hsa-miR-6508-3p
- hsa-miR-6512-3p
- hsa-miR-6516-5p
- hsa-miR-652-3p
- hsa-miR-661
- hsa-miR-671-5p
- hsa-miR-6716-5p
- hsa-miR-6720-5p
- hsa-miR-6733-3p
- hsa-miR-6736-5p
- hsa-miR-6742-3p
- hsa-miR-6756-3p
- hsa-miR-676-5p
- hsa-miR-6776-5p
- hsa-miR-6817-3p
- hsa-miR-6849-3p
- hsa-miR-6859-5p
- hsa-miR-6873-3p
- hsa-miR-7-5p
- hsa-miR-7110-3p
- hsa-miR-766-3p
- hsa-miR-770-5p
- hsa-miR-7703
- hsa-miR-8075
- hsa-miR-8084
- hsa-miR-8485
- hsa-miR-875-3p
- hsa-miR-877-3p
- hsa-miR-892c-5p
- hsa-miR-92a-3p
- hsa-miR-93-5p
- hsa-miR-935
